Factor: rcat-1 (C2H2-type domain-containing protein)
Species: Caenorhabditis elegans
Database: GTRD 18.06
Method: at least one ChIP-seq meta-cluster of the factor in the promoter, -1000 to +100 bp from the transcription start site

Bound genes (1627):
21ur-10079, 21ur-10250, 21ur-10291, 21ur-10474, 21ur-10581, 21ur-10927, 21ur-11151, 21ur-11631, 21ur-11836, 21ur-12279, 21ur-12468, 21ur-12496, 21ur-12499, 21ur-12748, 21ur-12807, 21ur-12945, 21ur-13, 21ur-13227, 21ur-13256, 21ur-13331, 21ur-13468, 21ur-1359, 21ur-13616, 21ur-13751, 21ur-138,
21ur-14295, 21ur-14318, 21ur-14718, 21ur-14806, 21ur-15008, 21ur-15174, 21ur-15419, 21ur-1815, 21ur-1908, 21ur-2469, 21ur-2599, 21ur-328, 21ur-366, 21ur-3824, 21ur-3995, 21ur-4706, 21ur-4887, 21ur-4977, 21ur-5, 21ur-5528, 21ur-5629, 21ur-6072, 21ur-6137, 21ur-6138, 21ur-6356,
21ur-6681, 21ur-6715, 21ur-7304, 21ur-7749, 21ur-78, 21ur-7860, 21ur-8108, 21ur-8209, 21ur-8481, 21ur-865, 21ur-8976, 21ur-9650, aakg-5, aars-1, aat-3, abcf-2, abhd-11.2, abtm-1, acbp-6, acin-1, acl-1, aco-2, acs-19, adbp-2, adr-1,
aex-5, agef-1, agl-1, agt-2, AH9.7, ahcy-1, ahsa-1, ain-1, aip-1, aipl-1, aka-1, akap-17A, alg-5, algn-13, algn-14, alh-9, anr-58, ant-1.1, apb-1, aps-2, aps-3, arl-8, arrd-21, arv-1, arx-5,
asb-2, asg-2, ash-2, atad-3, atf-6, atg-9, atm-1, atp-1, atp-2, atp-3, attf-2, attf-3, atx-2, B0019.2, B0041.8, B0041.9, B0205.9, B0250.15, B0250.19, B0280.21, B0280.22, B0348.10, B0361.11, B0361.3, B0393.10,
B0393.12, B0393.8, B0412.6, B0412.7, B0432.10, B0495.9, B0511.17, B0547.34, bag-1, bath-36, bath-42, bet-2, bli-6, bmy-1, bop-1, brc-1, btf-1, C01B10.9, C01G10.7, C01G8.10, C02B4.3, C03E10.8, C04A11.t1, C04A2.16, C04E7.t1,
C04G6.12, C05D2.16, C05D2.17, C06A1.4, C06A1.9, C06A5.3, C07A9.14, C07H6.2, C08B11.13, C08D8.3, C08D8.6, C08E8.12, C08F8.13, C08F8.9, C09H10.11, C09H10.13, C10F3.15, C14A11.9, C14B9.10, C14B9.15, C14F11.14, C15C6.3, C15C7.12, C15F1.14, C15H11.11,
C16C10.4, C16C2.7, C16D9.10, C16D9.11, C16D9.13, C17C3.22, C17C3.23, C17G10.11, C17H12.2, C18A11.13, C18A11.t1, C18A11.t2, C18B12.4, C18B12.9, C18E9.5, C23G10.7, C24D10.4, C24D10.47, C24D10.6, C24G6.10, C24G6.12, C24H12.4, C26B2.7, C26D10.4, C26F1.13,
C26F1.14, C26F1.3, C27C12.1, C27C12.4, C27F2.9, C27H5.9, C27H6.5, C28G1.2, C28G1.8, C28G1.9, C28G1.t1, C29E4.12, C30C11.14, C30E1.9, C33B4.4, C33G3.12, C33G3.t2, C34B7.1, C34C12.12, C34C12.2, C34C12.8, C34E10.10, C36B1.16, C36E8.11, C37A2.8,
C37H5.15, C37H5.16, C37H5.5, C39E9.12, C41C4.11, C41C4.15, C41C4.9, C42D8.14, C42D8.t1, C46C2.12, C47D12.2, C47E8.4, C47G2.4, C47G2.6, C49A9.10, C51F7.3, C51F7.4, C52E4.14, C52E4.8, C53B7.8, C53C7.t1, C53C7.t2, C53H9.2, C53H9.3, C54C6.9,
C54D10.10, C54E4.10, C56C10.15, calf-1, cap-2, cav-2, cbp-1, ccar-1, ccdc-12, ccdc-47, cct-1, cct-6, cct-7, cct-8, ccz-1, cdc-48.1, cdc-6, cdk-5, cdk-7, cdk-9, cdkr-3, cdl-1, cdt-2, cebp-1, cebp-2,
cec-5, ced-6, ceh-20, ceh-38, cel-1, cept-2, cert-1, cest-5.1, cfim-1, cfim-2, cgh-1, cgp-1, chaf-2, chd-7, chk-1, chmp-7, chst-1, chup-1, cic-1, cids-2, citk-2, cku-70, clec-53, clh-5, clpp-1,
cls-2, clsp-1, clu-1, cmtr-1, cnk-1, coa-3, cogc-2, cogc-8, col-117, col-2, col-3, col-38, col-63, col-71, col-8, copz-1, cox-10, cox-14, cox-4, cox-5A, cox-5B, cox-6A, cox-6B, cpf-2, cpsf-1,
cpt-2, cpz-1, crh-1, crt-1, csb-1, csn-5, ctf-4, ctnb-1, cul-3, cul-4, cup-14, cup-15, cup-5, cwf-19L1, cyb-1, cyc-1, cyc-2.1, cye-1, cyn-1, cyn-15, cyn-3, cyn-4, cyn-7, czw-1, D1007.20,
D1007.22, D1046.11, D1046.2, D1046.6, D1046.t1, D2096.14, dad-1, dbt-1, dcap-1, ddp-1, ddx-15, ddx-17, dhhc-7, dis-3, DL2.2, dlc-1, dld-1, dli-1, dna-2, dnc-1, dnj-11, dnj-13, dnj-14, dnj-19, dnj-22,
dnj-26, dnj-28, dnj-29, dnj-9, dnsn-1, dohh-1, dot-1.1, dpf-3, dpm-3, dpy-23, dpy-27, dpyd-1, drp-1, drr-2, duo-3, dvc-1, dxbp-1, E02D9.1, E04F6.6, ears-2, eas-1, eat-16, ecps-1, eef-1A.1, eef-1A.2,
eef-1B.1, eef-1G, eef-2, eel-1, eelo-2, efl-1, egc-3, egg-5, egl-30, egli-1, ego-2, eif-2Bbeta, eif-2beta, eif-2Bgamma, eif-2gamma, eif-3.B, eif-3.C, eif-3.E, eif-3.I, eif-4A3, ekl-1, ekl-4, ekl-5, elof-1, emb-1,
emb-5, emr-1, enee-1, enpl-1, enu-3.3, epc-1, epg-7, epg-8, erh-1, erm-1, exos-2, exos-4.1, F01D5.12, F01D5.14, F01G4.6, F02C12.3, F02E9.5, F07E5.5, F08B4.3, F08G2.13, F08G2.15, F08G2.5, F09C8.2, F09E5.11, F09E5.18,
F09E5.3, F09E5.9, F09G2.14, F09G2.2, F10D11.2, F10E9.11, F10E9.4, F10E9.5, F10E9.7, F11A10.9, F11H8.6, F12F6.13, F12F6.14, F13A7.14, F13C5.2, F13G3.10, F13H8.2, F15B9.10, F17E5.2, F19B10.1, F20D12.10, F20D12.12, F20H11.4, F21D5.7, F21F3.4,
F22D6.14, F22D6.8, F22D6.9, F22E12.10, F22E12.9, F23F1.5, F25B4.4, F25D1.11, F25G6.9, F25H2.15, F25H2.4, F25H9.7, F26E4.14, F26E4.16, F26F4.14, F27C1.17, F27C1.2, F27D4.4, F27D4.7, F28C1.1, F28C1.12, F28C10.3, F28D1.13, F28F8.12, F28F8.9,
F28F8.t3, F29B9.11, F29C4.12, F29C4.t1, F30H5.4, F31D4.2, F31E3.10, F31E3.6, F31E3.8, F31F7.5, F31F7.6, F32A11.1, F32B5.9, F32D8.13, F32E10.10, F33C8.7, F33C8.9, F33H2.3, F35D11.4, F35G2.3, F36A2.7, F36A2.9, F36H1.13, F37F2.2, F37F2.4,
F38A1.8, F38A5.2, F38E11.10, F38E11.14, F38E11.9, F38G1.t2, F39B2.14, F40B5.2, F40F11.3, F41A4.3, F41A4.t1, F41D9.t3, F43C11.14, F43C11.6, F43C9.t1, F43G9.16, F43H9.3, F44A2.10, F44A2.t1, F44B9.11, F44E5.4, F44E5.5, F44E7.13, F44E7.17, F44E7.4,
F44E7.5, F44E7.9, F45F2.10, F46B6.15, F46F2.12, F47F6.13, F47F6.15, F47G6.t1, F48A11.4, F49D11.12, F49D11.t1, F49D11.t2, F52C12.2, F52D10.12, F52D10.7, F52H2.14, F52H2.t1, F53C11.5, F53F4.12, F53F8.5, F53H4.4, F54C4.4, F54C9.12, F54C9.14, F54C9.16,
F54C9.17, F54D10.5, F54D5.22, F54D5.9, F54D8.7, F54E7.10, F54E7.11, F54F2.13, F54H12.9, F55A11.1, F55A11.10, F55A11.11, F55A11.13, F55F8.3, F55G1.6, F56A8.3, F56C11.3, F56D2.9, F56F3.10, F56F3.11, F56G4.6, F57A10.2, F57B10.17, F58A3.6, F58G1.11,
F58G1.12, F58G1.2, F59A2.5, F59A6.11, F59A7.8, F59C6.15, F59C6.18, F59C6.19, fahd-1, famh-136, fan-1, farl-11, fars-1, fau-1, fbxa-90, fbxa-97, fbxb-58, fbxb-85, fbxc-54, fbxl-2, fdx-2, fem-1, fib-1, fipr-17, fkb-1,
fkb-6, fkh-7, fld-1, fnta-1, frg-1, ftt-2, fubl-2, fust-1, gcc-1, gcn-1, gcn-2, gcst-1, gei-14, gen-1, gex-3, gfi-3, gfl-1, gid-7, glel-1, glit-1, gln-3, glr-6, gly-20, gmps-1, golg-4,
gpap-1, gpi-1, gsox-1, gsp-2, gst-27, gtbp-1, gtsf-1, H06I04.8, H06I04.9, H10E21.1, H14E04.2, H35B03.2, H41C03.3, hach-1, haf-2, haf-3, haf-6, har-1, hat-1, hel-1, hex-3, hgap-2, hgo-1, him-19, his-37,
his-42, his-67, his-68, hlh-11, hmgs-1, hpo-29, hpo-8, hpo-9, hpr-17, hrpa-1, hrpf-2, hrpk-1, hrpu-1, hrpu-2, hsp-110, hsp-3, hsp-6, hsp-60, hsp-90, hsr-9, hst-2, hst-6, htz-1, hxk-2, hyls-1,
icd-1, icd-2, ifet-1, iff-2, ifg-1, ify-1, ile-2, ima-1, ima-2, imb-1, imb-3, imp-2, ins-39, intk-1, ints-1, ints-2, ints-4, ints-5, jhdm-1, jmjd-1.2, jmjd-4, jtr-1, K01A11.3, K01D12.18, K01G5.10,
K02B9.7, K02F2.11, K04G2.15, K04G7.1, K05C4.2, K05C4.7, K06G5.6, K07B1.7, K07C10.2, K07C10.6, K07C5.11, K07C5.13, K07C5.3, K07D4.2, K08B12.6, K08F11.6, K08F11.7, K08F4.14, K08F4.3, K10D2.5, K10H10.11, K10H10.14, K11D2.4, K11H12.12, K11H12.13,
K11H12.8, K12H4.5, kbp-3, kbp-4, kel-3, kgb-1, klc-1, kle-2, klp-13, klp-15, klp-18, knl-3, kvs-3, larp-1, lep-2, let-607, let-70, lgg-1, lgg-2, lias-1, lig-4, lin-13, lin-23, lin-28, lin-35,
lin-36, lin-40, lin-53, lin-54, lin-59, lin-66, lin-7, lin-9, linc-27, linc-54, linc-60, linc-78, linc-91, linc-92, LLC1.120, lmd-1, lpd-2, lpd-7, lpd-9, lrpr-1, lsm-5, lsm-7, lsy-13, luc-7L3, M02B7.2,
M02F4.t1, M02F4.t2, M03C11.3, M03D4.78, M04B2.4, M106.6, M110.3, M7.15, madf-11, mak-2, malt-1, mans-3, marb-1, mcm-3AP, mcm-4, mcrs-1, mdf-2, mdh-2, mdt-19, mdt-22, mdt-6, mdt-9, mecr-1, meic-1, mekk-3,
mel-46, melo-2, memb-1, mes-2, metl-1, mett-10, mev-1, mex-1, mfsd-13.1, mgrn-1, mics-1, micu-1, micu-3, mif-3, mig-5, miga-1, mir-2213, mir-229, mir-253, mir-353, mir-354, mir-4936, mir-52, mir-53, mir-5549,
mir-5595, mir-64, misc-1, mix-1, mog-4, mppb-1, mrck-1, mrg-1, mrpl-12, mrpl-15, mrpl-17, mrpl-23, mrpl-28, mrpl-40, mrpl-45, mrpl-47, mrpl-49, mrpl-55, mrpl-58, mrpr-1, mrps-16, mrps-21, mrps-25, mrps-28, mrps-6,
mrps-7, mtcu-2, mtm-9, mut-15, myrf-1, mzt-1, nap-1, natc-1, nbet-1, ndab-2, ndc-80, ndk-1, ndua-2, ndua-8, ndub-3, ndub-8, nduc-2, nduf-11, nduf-2.2, nduf-9, nduv-2, nduv-3, ndx-6, ngat-1, nhl-2,
nhr-119, nhr-142, nhr-255, nhr-47, nhr-48, nhr-68, nhr-80, nipi-3, nlp-31, nlp-34, nmad-1, nmat-2, nog-1, nol-10, nol-56, nol-58, nol-6, nos-3, nosr-1, npp-12, npp-14, npp-18, npp-19, npp-3, npp-6,
npp-7, npp-8, npp-9, nra-2, nrde-2, nrde-4, nsf-1, nspc-17, nsph-1.2, ntl-11, ntl-2.1, nuaf-7, nucb-1, nuo-1, nuo-3, nuo-6, nurf-1, nxf-1, nyn-2, ogt-1, orc-5, osta-3, otub-2, pabp-2, pafo-1,
panl-2, par-2, pas-4, pas-5, pas-7, pash-1, patr-1, pbs-3, pcaf-1, pcmd-1, pcn-1, pcrg-1, pde-12, pdhk-2, pdi-3, pdi-6, pdtf-1, pelo-1, perm-3, pfd-1, pfd-3, pfd-6, pfs-2, phip-1, phm-2,
picd-1, pifk-1A, pig-1, piit-1, pinn-1, pir-2, pkhm-2, plc-4, plk-1, plk-3, plrg-1, pmlr-1, pms-2, pola-1, polh-1, ppcd-1, ppgn-1, pph-4.1, pph-5, ppk-3, ppm-1.A, ppm-1.H, ppm-2, pqbp-1.2, pqn-20,
pqn-21, pqn-51, pqn-59, pqn-70, praf-3, prcc-1, prel-3, prmt-1, pro-1, pro-3, prp-19, prp-40, prp-8, prpf-4, ptp-2, puf-12, puf-9, pus-1, R01B10.7, R02D3.8, R04A9.t1, R04E5.13, R04E5.14, R04E5.9, R04E5.t2,
R04E5.t3, R05G6.4, R05G6.5, R05H5.3, R06C1.10, R06C1.4, R06C1.8, R06F6.12, R107.5, R10D12.13, R10E11.10, R10E4.1, R11.t1, R11.t2, R11.t3, R12C12.13, R12C12.6, R12E2.13, R12E2.17, R12E2.18, R13A5.16, R13A5.7, R13G10.5, R148.3, R151.11,
R151.12, R160.11, R74.7, rab-18, rab-39, rab-5, rab-7, rad-23, ran-5, rbc-2, rbd-1, rbg-3, rbm-39, rbm-5, rbm-7, rcat-1, rde-10, rde-2, rde-4, rde-8, reps-1, rfc-4, rfl-1, rfp-1, rga-1,
rga-8, rheb-1, ric-19, riok-1, rmh-2, rnf-1, rnf-121, rnh-1.2, rnh-2, rnp-6, romo-1, rpa-2, rpb-11, rpb-3, rpb-6, rpb-7, rpl-10a, rpl-11.2, rpl-12, rpl-13, rpl-14, rpl-15, rpl-17, rpl-18, rpl-18A,
rpl-21, rpl-22, rpl-23, rpl-23A.2, rpl-24, rpl-28, rpl-29, rpl-3, rpl-31, rpl-32, rpl-34, rpl-35, rpl-35A, rpl-36, rpl-36A, rpl-37A, rpl-38, rpl-39, rpl-4, rpl-41.2, rpl-5, rpl-6, rpl-7A, rpl-8, rpl-9,
rplp-0, rplp-2.1, rpn-11, rpn-12, rpn-2, rpn-3, rpn-5, rpn-8, rpn-9, rpr-1, rps-10, rps-12, rps-14, rps-15, rps-15A, rps-17, rps-19, rps-20, rps-21, rps-23, rps-24, rps-26, rps-27, rps-27A, rps-28,
rps-29, rps-3, rps-3A, rps-4, rpsa-1, rsl-24D1, rsp-1, rsp-2, rsp-6, rsr-1, rtw-5, ruvb-2, sac-2, sacm-1L, san-1, sar-1, sas-4, sas-5, scc-1, scc-2, sco-1, scpl-3, scpr-1, scyl-1, sdhb-1,
sec-12, sec-15, sec-16A.2, sec-24.1, sec-3, sec-61.B, sec-61.G, sec-62, seip-1, sel-1, serp-1.1, set-16, set-2, set-21, set-26, set-4, sftb-1, sftb-6, sftd-3, simr-1, sip-1, ska-3, slc-25A32, slc-25A42, slmp-1,
slrp-1, sls-2.1, sls-2.16, sls-2.17, sls-2.18, sls-2.2, sls-2.4, sls-2.5, sls-2.6, sls-2.8, sly-1, sma-9, smg-2, smg-8, smgl-1, smgl-2, smr-1, sms-2, smu-1, sna-3, snap-1, snr-1, snr-4, snrp-3, snt-2,
snx-13, sop-2, sop-3, sor-3, spas-1, spat-2, spc-1, spcs-2, spd-5, spe-36, spe-39, spe-46, spe-48, spgt-1, spk-1, spn-4, spot-1, spr-1, sqd-1, sqv-3, srd-6, sre-1, sre-23, srh-16, sri-5,
srpa-68, srpr-1.1, ssb-1, sti-1, stl-1, strm-1, stt-3, sucl-1, suco-1, suds-3, sup-35, sup-6, supr-1, swp-1, swsn-1, swsn-3, swsn-6, swsn-7, syf-1, syf-2, syf-3, sym-4, symk-1, syx-5, szy-20,
T01C3.2, T02E1.9, T03F1.12, T03F7.14, T03F7.8, T04A8.17, T04C12.15, T04C9.11, T04C9.8, T06C12.16, T06D8.11, T06D8.17, T06D8.9, T06G6.13, T06G6.15, T07A9.12, T07A9.15, T07D10.t1, T07F10.3, T08B2.13, T08B2.t1, T10B5.13, T10B5.3, T10B5.4, T10E9.2,
T10E9.8, T13C5.6, T14F9.13, T14F9.t1, T14G11.1, T15B7.15, T18D3.t1, T19B4.8, T19B4.9, T19C3.11, T19E7.26, T20D4.13, T20F10.2, T23F11.10, T23F6.3, T23H2.3, T24B8.12, T24B8.22, T24B8.7, T24H10.1, T25G3.1, T26A5.10, T26E3.4, T26G10.1, T27A8.8,
T27E9.2, T28B11.1, T28B11.14, T28B11.17, T28B11.18, T28B4.14, T28B4.t1, T28B8.1, T28F4.1, taf-11.3, taf-12, taf-4, taf-8, tag-123, tag-280, tag-281, tag-325, tag-340, tag-65, tasp-1, tba-2, tbc-14, tbc-6, tftc-1, thoc-5,
thoc-7, tif-1A, tim-1, timm-17B.1, timm-23, tin-13, tin-9.2, tmed-10, tmem-107, tofu-5, tomm-20, tomm-70, top-2, tos-1, trap-1, trap-2, trap-3, tre-1, trm-1, trm-2A, trpp-10, trr-1, try-5, tsr-2, ttc-7,
ttll-4, tub-2, twk-5, uba-5, ubc-25, ubc-3, ubc-6, ubc-7, ubc-9, ubq-2, ubql-1, ubr-4, ubxn-2, ucr-1, ucr-2.1, ufd-3, uggt-1, umps-1, unc-108, unc-115, unc-16, unc-23, unc-40, unc-59, unc-61,
unc-85, uncp-18, urm-1, usp-39, usp-4, vbh-1, vdac-1, VF15C11L.1, VF15C11L.2, vha-1, vha-12, vha-13, vha-15, vha-8, vha-9, vig-1, vps-20, vps-25, vps-28, vps-32.1, vps-37, vps-4, vps-51, vps-72, VW02B12L.2,
VW02B12L.t1, W01G7.4, W02H5.11, W02H5.17, W02H5.2, W03C9.5, W03C9.9, W03F8.4, W03G11.t1, W03H9.2, W04B5.3, W04B5.5, W04C9.2, W04C9.4, W04C9.6, W04D2.14, W04D2.7, W05B2.8, W05H9.4, W06B11.7, W06B11.9, W06H8.12, W06H8.17, W06H8.6, W08E12.7,
W08G11.6, W09B6.4, W09C5.1, W09C5.9, W09D6.t1, W09D6.t2, wago-4, wapl-1, WBGene00195249, wbp-4, wdr-46, wee-1.3, wht-3, wip-1, wrm-1, wrt-3, wshc-2, wts-1, wve-1, wwp-1, xbp-1, xnd-1, Y105C5A.1268, Y105C5A.1272, Y111B2A.12,
Y111B2A.34, Y119D3B.12, Y17D7C.3, Y17G7B.18, Y17G9B.5, Y18D10A.3, Y18D10A.4, Y22D7AL.10, Y23H5B.10, Y23H5B.7, Y24D9A.10, Y24D9A.9, Y25C1A.8, Y32B12B.2, Y34B4A.15, Y34B4A.2, Y37A1B.333, Y37A1B.335, Y37A1B.336, Y37A1B.337, Y37B11A.3, Y37E11AM.2, Y37E3.20, Y37E3.29, Y38A10A.10,
Y38A10A.8, Y38C1AA.1, Y38E10A.30, Y38E10A.33, Y38F2AR.16, Y39A1A.21, Y39A1A.22, Y39A1A.28, Y39B6A.13, Y39B6A.3, Y39B6A.37, Y39B6A.43, Y39B6A.74, Y39E4B.6, Y39G8B.2, Y41D4A.4, Y41D4A.6, Y41D4B.4, Y41E3.1, Y41E3.459, Y43B11AR.7, Y43F8B.2, Y43F8C.22, Y47D3A.1, Y47H9C.8,
Y48A6B.3, Y48A6C.4, Y48B6A.21, Y48G8AL.17, Y48G8AL.18, Y49F6B.2, Y50D4C.5, Y51H7C.3, Y52B11A.10, Y53C12B.1, Y53F4B.11, Y53F4B.47, Y53F4B.48, Y53F4B.9, Y53G8AM.8, Y54E10BR.2, Y54G11A.17, Y54G11A.2, Y55F3AM.13, Y55F3AR.2, Y55F3BR.17, Y55F3BR.9, Y57E12AL.1, Y57E12AL.6, Y57G11C.3,
Y59A8B.24, Y59A8B.37, Y59E9AL.36, Y62E10A.13, Y62E10A.20, Y62F5A.12, Y65B4A.8, Y65B4BR.10, Y66D12A.19, Y67A10A.14, Y67H2A.2, Y69A2AR.18, Y69A2AR.39, Y71F9AL.19, Y71F9AL.21, Y71F9AL.9, Y71F9AR.2, Y71G12A.4, Y71G12B.30, Y71H2AM.20, Y73B6BL.29, Y74C9A.6, Y75B12B.11, Y75B12B.12, Y75B12B.16,
Y75B8A.23, Y75B8A.31, Y75B8A.49, Y77E11A.7, Y81G3A.1, Y82E9BR.27, Y82E9BR.3, Y82E9BR.30, Y87G2A.1, Y87G2A.18, Y94H6A.3, ZC328.5, ZC477.3, ZC506.1, zen-4, zfp-1, zfp-2, zfp-3, zip-2, zip-4, zipt-9, ZK1055.7, ZK1236.5, ZK1248.15, ZK1248.19,
ZK20.8, ZK20.9, ZK265.10, ZK265.11, ZK418.5, ZK470.11, ZK484.10, ZK484.9, ZK563.8, ZK563.t1, ZK643.2, ZK643.5, ZK678.t1, ZK686.2, ZK688.5, ZK829.13, ZK899.10, ZK899.9, ZK899.t1, ZK945.12, ZK945.13, ZK970.10, ZK970.11, ZK994.7, ZK994.t2,
ztf-7, zwl-1
